Organism: Mus musculus
Source: Mouse Genome Informatics, Mammalian Phenotype annotations of single-gene genotypes

Genes whose perturbation gives this phenotype (1):
- Slc12a1 (solute carrier family 12, member 1): Slc12a1<tm1Haca>/Slc12a1<tm1Haca> PMID:16807402

Further genes annotated to more specific terms (2):
Adora1, Kcnj1

Phenotype: abnormal tubuloglomerular feedback response
any anomaly in the blood flow control mechanism that is operated in the juxtaglomerular apparatus of the kidney and involved in renal autoregulation by limiting changes in the glomerular filtration rate. TGF responds to changes in the concentration of NaCl in the tubular fluid at the level of the macula densa
Identifier: MP:0011295
Synonyms: abnormal TGF response; abnormal tubuloglomerular feedback mechanism
Parent terms: is a abnormal kidney physiology
Child terms with annotated genes: decreased tubuloglomerular feedback response (2); absent tubuloglomerular feedback response (1); increased tubuloglomerular feedback response (1)
